Organism: Homo sapiens
Source: Enrichr library lncHUB lncRNA Co-Expression
Set type: genes whose expression correlates most with the named gene across public RNA-seq samples
Resource: https://amp.pharm.mssm.edu/lnchub/

Genes (100):
- ABCA13 (ATP binding cassette subfamily A member 13)
- ABCC1 (ATP binding cassette subfamily C member 1 (ABCC1 blood group))
- ACKR3 (atypical chemokine receptor 3)
- ADAM17 (ADAM metallopeptidase domain 17)
- ADAM23 (ADAM metallopeptidase domain 23)
- ADH7 (alcohol dehydrogenase 7 (class IV), mu or sigma polypeptide)
- ADM (adrenomedullin)
- ARL4C (ARF like GTPase 4C)
- ARTN (artemin)
- ATP6V1C2 (ATPase H+ transporting V1 subunit C2)
- ATP8B3 (ATPase phospholipid transporting 8B3)
- BCAT1 (branched chain amino acid transaminase 1)
- C12orf56 (chromosome 12 open reading frame 56)
- C4orf17 (chromosome 4 open reading frame 17)
- C5orf46 (chromosome 5 open reading frame 46)
- CCDC91 (coiled-coil domain containing 91)
- CD109 (CD109 molecule)
- CHST14 (carbohydrate sulfotransferase 14)
- CKAP4 (cytoskeleton associated protein 4)
- COXFA4L2 (cytochrome c oxidase hypoxia associated subunit FA4L2)
- CP (ceruloplasmin)
- DLX5 (distal-less homeobox 5)
- DLX6 (distal-less homeobox 6)
- DNAJB11 (DnaJ heat shock protein family (Hsp40) member B11)
- DVL3 (dishevelled segment polarity protein 3)
- EGLN3 (egl-9 family hypoxia inducible factor 3)
- F11R (F11 receptor)
- FAM240A (family with sequence similarity 240 member A)
- FBN2 (fibrillin 2)
- FRZB (frizzled related protein)
- FXR1 (FMR1 autosomal homolog 1)
- FZD8 (frizzled class receptor 8)
- GAPDH (glyceraldehyde-3-phosphate dehydrogenase)
- GPC1 (glypican 1)
- GPX7 (glutathione peroxidase 7)
- HILPDA (hypoxia inducible lipid droplet associated)
- HMGN3 (high mobility group nucleosomal binding domain 3)
- HPS3 (HPS3 biogenesis of lysosomal organelles complex 2 subunit 1)
- HSPB1 (heat shock protein family B (small) member 1)
- IAH1 (isoamyl acetate hydrolyzing esterase 1 (putative))
- IGFBP2 (insulin like growth factor binding protein 2)
- IKBIP (IKBKB interacting protein)
- INSIG2 (insulin induced gene 2)
- KCMF1 (potassium channel modulatory factor 1)
- KCNH3 (potassium voltage-gated channel subfamily H member 3)
- KRABD3 (KRAB domain containing 3)
- LOX (lysyl oxidase)
- LOXL2 (lysyl oxidase like 2)
- LYZL1 (lysozyme like 1)
- MAF (MAF bZIP transcription factor)
- MAP3K7CL (MAP3K7 C-terminal like)
- MAP7D2 (MAP7 domain containing 2)
- MARK1 (microtubule affinity regulating kinase 1)
- MCHR1 (melanin concentrating hormone receptor 1)
- MFAP2 (microfibril associated protein 2)
- MID1 (midline 1)
- MNAT1 (MNAT1 component of CDK activating kinase)
- MTCP1 (mature T cell proliferation 1)
- MYNN (myoneurin)
- NDRG1 (N-myc downstream regulated 1)
- NPBWR1 (neuropeptides B and W receptor 1)
- P3H1 (prolyl 3-hydroxylase 1)
- P4HA1 (prolyl 4-hydroxylase subunit alpha 1)
- PARL (presenilin associated rhomboid like)
- PDIA5 (protein disulfide isomerase family A member 5)
- PDK1 (pyruvate dehydrogenase kinase 1)
- PEDS1 (plasmanylethanolamine desaturase 1)
- PFDN2 (prefoldin subunit 2)
- PGF (placental growth factor)
- PGK1 (phosphoglycerate kinase 1)
- PIGX (phosphatidylinositol glycan anchor biosynthesis class X)
- PLOD1 (procollagen-lysine,2-oxoglutarate 5-dioxygenase 1)
- PLOD2 (procollagen-lysine,2-oxoglutarate 5-dioxygenase 2)
- PNCK (pregnancy up-regulated nonubiquitous CaM kinase)
- POLR2H (RNA polymerase II, I and III subunit H)
- PRDX4 (peroxiredoxin 4)
- PRIMA1 (proline rich membrane anchor 1)
- PSMD2 (proteasome 26S subunit ubiquitin receptor, non-ATPase 2)
- PTHLH (parathyroid hormone like hormone)
- RIT1 (Ras like without CAAX 1)
- RNF7 (ring finger protein 7)
- SBSPON (somatomedin B and thrombospondin type 1 domain containing)
- SDK1 (sidekick cell adhesion molecule 1)
- SEM1 (SEM1 26S proteasome subunit)
- SERPINH1 (serpin family H member 1)
- SIGLECL1 (SIGLEC family like 1)
- SLC2A1 (solute carrier family 2 member 1)
- SLC6A8 (solute carrier family 6 member 8)
- SNAPC1 (small nuclear RNA activating complex polypeptide 1)
- SNX10 (sorting nexin 10)
- SORCS3 (sortilin related VPS10 domain containing receptor 3)
- SPINDOC (spindlin interactor and repressor of chromatin binding)
- STON2 (stonin 2)
- TEAD2 (TEA domain transcription factor 2)
- TGFBI (transforming growth factor beta induced)
- TMEM39A (transmembrane protein 39A)
- TMTC3 (transmembrane O-mannosyltransferase targeting cadherins 3)
- TSLP (thymic stromal lymphopoietin)
- XXYLT1 (xyloside xylosyltransferase 1)
- YEATS2 (YEATS domain containing 2)

Gene set: LINC00626
